ZSCAN25 (zinc finger and SCAN domain containing 25)
Homo sapiens, ChEA3 tissue library, other lower GI

Content: genes co-expressed with the factor in samples of this tissue

Co-expressed genes (300):
BTBD7, CPSF2, ERCC6, ANKRD17, NFX1, ANAPC1, WDR7, CDK13, TRIP12, BRD10, ASH1L, STON2, HIVEP1, ZZZ3, ICE1, TP53BP2, SCAF8, EPG5, NIPBL, MAP3K9, MLLT10, SETD2, PHKB, RBSN, AVL9,
KPNA4, USP24, ARHGEF9, NF1, USP34, KAT7, AFDN, MGA, RNF169, HUWE1, GAPVD1, PSME4, RAPGEF2, CDC73, EYA3, SPG11, ARHGEF12, PRR14L, VIRMA, TRIM37, ARFGEF1, DIP2B, DNAJC16, DDI2, PTK2,
MRTFB, AHCTF1, ARFGEF2, SMG1, TRIP11, TCF20, WAPL, RALGAPA1, TASOR2, MED13L, BPTF, WDFY3, ZNF141, ATG2B, UBR1, DNAJC13, ARIH1, SIN3A, MYCBP2, BIRC6, SEC23IP, CHD2, GRIP1, PIK3C2A, ZBED6,
PDE4DIP, PDK1, HEATR1, BLTP1, USF3, MTAP, KIAA0232, ATF6, RLIM, FGF13, PIK3R4, ZNF407, ECPAS, SMG1P3, PATJ, ZNF585B, PIK3C3, ALS2, UBR5, ZNF507, ZNF808, RALGAPA1P1, LRBA, CCDC6, NSD1,
OCLN, ASXL2, DMXL1, ZNF235, AGO1, FBXO38, CLTC, FBXL4, AMER1, NEGR1, GOLGB1, MKRN5P, PHC3, CDC42BPA, PHF3, SAMD12, CNOT1, SMAD2, CUL3, CHD8, ZNF587B, DENND4C, UBR3, BMPR1A, ATXN7,
ZNF45, EP300, KMT2E, RAPGEF6, USP25, RALGAPB, DOCK7, RREB1, TRAPPC11, ZNF460, RP11-15J10.8, DICER1, ZNF106, RAB3GAP2, CPLANE1, KAT6A, TBC1D5, KMT2A, BLTP3B, SEC24B, TPM3P1, RELCH, DDX18P1, USP32, PRKDC,
SYNJ1, ARID2, NUP98, MSH6, KIF1B, RBM15, MAML2, KMT2C, RFWD3, SETX, MED13, AC004076.7, KDM6A, ZC3H14, SYNRG, RANBP2, EIF4G3, NAA25, ADNP, NCOA2, PPP2R3A, TUT7, MACF1, DDHD1, ZMYM4,
DYRK1A, QSER1, ADGRA3, SUSD1, FNDC3B, RAD51B, UBA2, MTMR1, BOD1L1, MDN1, VPS13C, RAB11FIP1P1, MYO9A, CLN5, NR2C2, TNKS, STAG1, BIVM-ERCC5, MKLN1, GPATCH2L, VPS13D, RP11-277I20.3, FER, GTF2I, DCAF1,
UTRN, SETBP1, HECTD4, DOP1A, EMSY, NUP205, POMK, TDP1, EIF4G2, CCSER2, MTOR, PCNX4, RC3H1, SYNJ2, TET2, HEATR5B, UTP25, B3GALNT2, VPS8, RFX7, RPL12P29, HERC1, MCM9, KAT14, MBOAT1,
TJP1, RAB3IP, KLHDC10, AFF4, VPS54, NIN, RLF, MALT1, KLHL11, FRK, GADL1, SPEN, RPL7P14, UBR4, FAM135A, DPY19L2P3, NHLRC2, POFUT3, MARK3P1, ARHGAP5, CYB5R4, NFE2L3, UBR2, COP1, PDS5A,
TTC7B, SMCHD1, ANKHD1, CSNK2A2, PIK3CB, ZFYVE9, ALPK1, COPB2, PGM3, NCBP1, KLHL15, MBD5, ZNF451, AHNAK, BRAF, CLCN3, GPBP1L1, NCKAP1, KDM3B, GMPS, FGD6, RGPD5, EXD2, RAP1GDS1, PEAK1,
INTS7, OPA1, CLASP2, DPRXP1, FNIP1, KTN1, TOGARAM1, INO80, PRDM5, POGK, URB2, PRDM7, ZMYM1, VWA8, NUP160, RICTOR, LRP6, ERVW-1, PPP2R5C, TPH2, AGFG1, APAF1, DSP, TPR, TOPBP1
